Methanoregula boonei 6A8: curated Gene Ontology annotations
Source: UniProt-GOA
Evidence codes: IDA direct assay; ISS sequence or structural similarity

geranylgeranyl diphosphate biosynthetic process (biological process, GO:0033386)
- Mboo_2209 (Farnesyltranstransferase): involved in, IDA PMID:23493556

geranylgeranyl diphosphate synthase activity (molecular function, GO:0004311)
- Mboo_2209: enables, IDA PMID:23493556

proteasome core complex, alpha-subunit complex (cellular component, GO:0019773)
- psmA (Proteasome subunit alpha): part of, ISS
